# ZNF236 (zinc finger protein 236)

Organism: Homo sapiens
Source: ChEA3, GTEx co-expression library
Content: the 300 genes whose expression follows the factor's most closely across GTEx samples

Co-expressed genes (300):
EP400, TRRAP, BPTF, POLR1HASP, S100PBP, YLPM1, MGA, ADNP, HUWE1, HLTF, SUGP2, BRD10, LMLN, APPBP2, PRPF8, SBNO1, UBN2, PMS1, RBBP4, TBC1D32, CMTR1, ZMYM4, CEP290, ZNF518A, IFT172,
ZNF607, RPGRIP1L, SLF2, CCDC171, MDN1, MLLT10, KHSRP, EDRF1, ZNF609, TASOR, SUPT5H, CKAP5, KDM1A, U2SURP, PRRC2A, OTUD3, CEP192, ERCC3, STK36, ATXN2L, RTTN, ZNF280C, IQCC, CEP164, SNRNP200,
ZMYM2, DBF4B, KAT6B, SMC3, POGZ, ANKRD36, TP53BP1, ALMS1, TSPYL5, DMTF1, BRD8, RBM26, CAND1, RBBP6, MYO9A, FAM193A, MDC1, CARF, CEP43, CEP72, ZNF709, SMARCAD1, PIWIL2, SCNN1D, DZIP3,
CRAMP1, KMT2C, RAD17, MALINC1, CPLANE1, DHX30, USP42, LINC02175, WDR35, SNAPC3, G2E3, EP300, C19orf44, FAM161A, ZNF711, CPEB1, ZMYM3, CAPRIN1, SMG7, HNRNPU, BBX, DDHD1, CEP295, BLTP1, ZNF638,
KPNA5, ZNF546, MAGEA4, PLEKHG4, MAGEC2, MAGEB2, TRIM71, NPAP1, BRD1, LUZP4, TDRD6, C10orf88, TNKS, ZNF793, SCML2, WDR48, PPP4R3C, PASD1, WDR90, GDF9, STAG3, CCDC74A, PRR23A, TFDP3, SYMPK,
HAUS5, DCAF4L2, TDRD12, TOPAZ1, ANKRD31, TRIM66, PHF8, MSH6, CETN3, HNRNPA2B1, SNAPC4, DMRT1, TSPYL6, ARHGAP33, CCDC191, TSC1, SCAND3, CIC, ZNF599, PACRGL, EXTL3-AS1, MAGEC1, BIRC6, INTS1, BRD2,
ESX1, TEX14, CTCFL, CEP162, CCDC73, XPO1, SUPT16H, MCMDC2, CCNB3, INTS2, PCM1, GIGYF2, RASA1, BRWD1, TUT4, MAGEA3, POMT1, PJVK, CDK13, FBXO47, EIF4G3, PRAME, C18orf63, DAZL, RBMXL3,
BRME1, DCAF12L1, CCDC180, GMPS, MAGEB6, MOK, EZHIP, PTPRVP, MAGEB10, ACTL8, MKS1, DCAF4L1, MAGEA1, MBD1, ZNF736, TAF7L, CSTF3, MBTD1, MAGEB1, WNK3, SETD1A, MAP3K4, TEX15, KDM5B, UBR4,
SMC1B, ZNF318, MORC1, BEND4, ZFP30, ZCCHC14, TDRD5, SYCP1, ASZ1, PHC1, RBM46, GPBP1, IFT81, SYCP3, ZNF177, MSH5, PNMA6E, TSC2, CEP85L, PLD6, SRRM1, SRRT, ATXN2, ANHX, ERMARD,
MAGEA6, DZANK1, ZNF525, STK11IP, NEK4, IRAK1BP1, DMC1, POMT2, TEX10, LZTFL1, NSD1, RNF17, SSX3, CHMP2A, THOC1, STX16, DAZAP2, TRPC5OS, SPO11, ZNF451, CNTRL, ZNF19, ZC3H14, IFT122, RAD51AP2,
TDRD1, PHF13, BTBD18, TRIM60, TCERG1, TPR, HIC2, TRIM28, HDGFL2, EIF4ENIF1, CCDC66, CCDC74B, CSE1L, CBX5, SPATA7, ISYNA1, NUP188, KIAA1210, SENP1, STK31, FMR1NB, ZCWPW1, ZFP28, NSD2, SMG6,
C18orf54, KIAA1328, FANCM, DONSON, TAF4, MTF2, TOMM34, FOXR1, SEPTIN14, ZNF541, TKTL1, RTL9, TEX101, PRDM9, DCAF8L1, KIF24, SMARCC2, FBXO43, KNL1, SMC6, MEIOB, CHTF18, LINC01148, PDCD7, ZFHX2
